DCAF10 (Homo sapiens): relations recorded in curated interaction databases

DCAF10 interacts with ACACA (BioGRID) [PMID 37689310]; ACACB (BioGRID) [PMID 37689310]; ACTR8 (IntAct/BioGRID) [PMID 26186194, 28514442, 33961781]; ADRB2 (IntAct/BioGRID) [PMID 28298427]; AGO1 (BioGRID) [PMID 24778252]; AKAP7 (BioGRID) [PMID 33961781]; ALOX15 (BioGRID) [PMID 33961781]; AMBRA1 (BioGRID) [PMID 30166453]; ARGLU1 (BioGRID) [PMID 37689310]; ARL2BP (BioGRID) [PMID 33961781]; BACH1 (BioGRID) [PMID 31257023]; BAG2 (BioGRID) [PMID 33961781]; CABP2 (BioGRID) [PMID 33961781]; CCND1 (BioGRID) [PMID 33854235]; CCNF (BioGRID) [PMID 36114006]; CCP110 (IntAct) [PMID 18694559]; CCT2 (IntAct/BioGRID) [PMID 28514442]; CCT3 (IntAct/BioGRID) [PMID 28514442]; CCT4 (IntAct/BioGRID) [PMID 28514442]; CCT6B (IntAct/BioGRID) [PMID 28514442]; CCT7 (IntAct/BioGRID) [PMID 28514442]; CIR1 (IntAct/BioGRID) [PMID 28514442, 33961781]; CLEC16A (BioGRID) [PMID 36538041]; COPS6 (IntAct/BioGRID) [PMID 19295130, 21145461]; COPS7A (IntAct/BioGRID) [PMID 26496610].
DCAF10 interacts with CORO6 (BioGRID) [PMID 33961781]; CUL4A (IntAct/BioGRID) [PMID 16964240, 21145461, 31973889]; CUL4B (IntAct/BioGRID) [PMID 21145461, 26496610, 31973889]; DAPP1 (BioGRID) [PMID 33961781]; DCD (BioGRID) [PMID 37689310]; DDA1 (BioGRID) [PMID 19295130]; DDB1 (BioGRID) [PMID 16949367, 16964240, 35271311]; DIRAS3 (IntAct/BioGRID) [PMID 26186194, 28514442, 33961781]; DNAJA2 (BioGRID) [PMID 33961781]; DSG1 (BioGRID) [PMID 37689310]; DSP (BioGRID) [PMID 37689310]; EGLN3 (BioGRID) [PMID 26972000]; EIF3I (IntAct/BioGRID) [PMID 26186194, 28514442, 33961781]; EVC2 (BioGRID) [PMID 37689310]; FABP5 (BioGRID) [PMID 37689310]; FBXL19 (BioGRID) [PMID 33961781]; FBXW5 (BioGRID) [PMID 33961781]; FLNA (BioGRID) [PMID 37689310]; FOXRED2 (BioGRID) [PMID 33961781]; FSCN1 (BioGRID) [PMID 37689310]; GNAZ (IntAct/BioGRID) [PMID 26186194, 28514442, 33961781]; H1-0 (BioGRID) [PMID 37689310]; HDAC7 (IntAct/BioGRID) [PMID 26186194, 28514442, 33961781]; HOXB6 (BioGRID) [PMID 33961781]; HSPB8 (BioGRID) [PMID 33961781].
DCAF10 interacts with JRKL (IntAct/BioGRID) [PMID 26496610]; KEAP1 (BioGRID) [PMID 37689310]; KLHL34 (BioGRID) [PMID 33961781]; KLRK1 (BioGRID) [PMID 33961781]; LGALS1 (BioGRID) [PMID 37689310]; LHX4 (IntAct/BioGRID) [PMID 32296183]; LOXL4 (BioGRID) [PMID 33961781]; LUC7L2 (BioGRID) [PMID 37689310]; MCCC2 (BioGRID) [PMID 37689310]; MSRB3 (BioGRID) [PMID 37689310]; MTUS2 (IntAct/BioGRID) [PMID 28514442, 33961781]; MYG1 (BioGRID) [PMID 33961781]; NECAB2 (IntAct/BioGRID) [PMID 28514442, 33961781]; NKIRAS2 (IntAct/BioGRID) [PMID 28514442, 33961781]; NPM1 (BioGRID) [PMID 37689310]; NUDCD2 (BioGRID) [PMID 37689310]; OTUD1 (BioGRID) [PMID 33898171]; PAGE1 (BioGRID) [PMID 33961781]; PCCB (BioGRID) [PMID 37689310]; PLCL1 (BioGRID) [PMID 37689310]; PNPLA5 (BioGRID) [PMID 33961781]; PPIL2 (BioGRID) [PMID 33961781]; PPL (BioGRID) [PMID 37689310]; PPP2R2A (BioGRID) [PMID 37689310]; PPP2R2C (IntAct/BioGRID) [PMID 26186194, 28514442, 33961781].
DCAF10 interacts with PPP4R1 (BioGRID) [PMID 37689310]; PRDX2 (BioGRID) [PMID 37689310]; PRDX5 (BioGRID) [PMID 33961781]; PRIM1 (IntAct/BioGRID) [PMID 28514442]; PRIM2 (IntAct/BioGRID) [PMID 28514442]; PRKN (IntAct) [PMID 32814053]; PRRG1 (BioGRID) [PMID 33961781]; PRY (BioGRID) [PMID 33961781]; PRY2 (BioGRID) [PMID 33961781]; PRYP3 (BioGRID) [PMID 33961781]; PRYP4 (BioGRID) [PMID 33961781]; PTPN7 (BioGRID) [PMID 27432908]; RACK1 (BioGRID) [PMID 37689310]; RARA (BioGRID) [PMID 37689310]; RGS20 (IntAct/BioGRID) [PMID 28514442]; RNF113A (BioGRID) [PMID 35819319]; RPS14 (BioGRID) [PMID 37689310]; RPS3 (BioGRID) [PMID 37689310]; RTF2 (BioGRID) [PMID 33961781]; S100A9 (BioGRID) [PMID 37689310]; SCRN2 (BioGRID) [PMID 26186194]; SEL1L3 (BioGRID) [PMID 33961781]; SLA2 (BioGRID) [PMID 33961781]; SLAIN1 (BioGRID) [PMID 33961781]; SLX4 (IntAct/BioGRID) [PMID 19596235].
DCAF10 interacts with SNX11 (IntAct/BioGRID) [PMID 26186194, 28514442, 33961781]; SORCS2 (BioGRID) [PMID 33961781]; SPATA2L (BioGRID) [PMID 33961781]; SPG11 (BioGRID) [PMID 33961781]; SPINK4 (BioGRID) [PMID 33961781]; SPRYD4 (BioGRID) [PMID 33961781]; SRPK2 (BioGRID) [PMID 26167880]; SRXN1 (BioGRID) [PMID 33961781]; STK16 (IntAct/BioGRID) [PMID 28514442, 33961781]; TCEA2 (IntAct/HPRD) [PMID 16169070]; TCIRG1 (BioGRID) [PMID 33961781]; TCP1 (IntAct/BioGRID) [PMID 28514442]; TMEM160 (BioGRID) [PMID 33961781]; TNFRSF13B (BioGRID) [PMID 33961781]; TPPP (BioGRID) [PMID 33961781]; TRIM25 (BioGRID) [PMID 29117863]; TRUB2 (IntAct/BioGRID) [PMID 26186194, 28514442, 33961781]; TXNDC12 (BioGRID) [PMID 37689310]; WFIKKN1 (BioGRID) [PMID 33961781]; YJU2B (BioGRID) [PMID 33961781]; YPEL5 (IntAct/BioGRID) [PMID 26496610]; ZMAT5 (BioGRID) [PMID 33961781]; ZNF695 (BioGRID) [PMID 33961781]; ZNF726 (BioGRID) [PMID 33961781]; ZNRD2 (BioGRID) [PMID 33961781].
DCAF10 is in a complex with CUL4A (IntAct) [PMID 14681455, 16949367, 33898171]; CUL4B (IntAct) [PMID 14681455, 16949367, 33898171]; DDB1 (IntAct) [PMID 14681455, 16949367, 33898171]; RBX1 (IntAct) [PMID 14681455, 16949367, 33898171].